# CUCUUUC

Organism: Rattus norvegicus
Source: miEAA, miRBase Seed family mature

microRNAs (1):
rno-miR-130b-5p
